Set: LINC00671
Species: Homo sapiens
Database: Enrichr library lncHUB lncRNA Co-Expression
Set type: genes whose expression correlates most with the named gene across public RNA-seq samples
Resource: https://amp.pharm.mssm.edu/lnchub/

Genes (100):
ACAA2 ACAD11 ACADL ACMSD ACSM2A ACSM2B ADSS1 AGBL3 AGXT2 ALPK2 ANGPTL4 ASPA BBOX1 BHMT2 BKGD BNIP3 BTNL9 CCDC198 CDK18 CES3 CLEC18A CLEC18B CLEC18C CLTRN CMBL
CNDP2 COL23A1 COXFA4L2 CRYZ CUBN CYP2J2 DAB2 DOC2A EGLN3 ENPEP ENPP3 ESM1 EXOC3L2 FBXO16 FBXO17 FLT1 FLT4 FXYD2 GAL3ST1 GALNT14 GGT1 GIPC2 HSF4 INSR KANSL1L
KHK KRABD3 KSR1 LGALS2 NAT8 NHERF4 NOTCH4 NPHP3-ACAD11 NPR3 NRIP2 PDZK1 PHKA2 PLIN2 PLVAP POFUT4 PREPL RAB11FIP3 RBP5 REN SEC14L6 SEMA5B SH3BP2 SLC16A12 SLC16A4 SLC16A9
SLC17A1 SLC17A3 SLC17A4 SLC22A11 SLC22A2 SLC22A5 SLC23A3 SLC28A1 SLC37A4 SLC3A1 SLC47A1 SLC5A10 SLC5A12 SLC6A13 SLC6A3 SMPDL3A TAL2 TINAG TLR3 TMEM140 TMEM176A TMEM37 TNIP1 UBA5 ZNF395
